Organism: Mus musculus
Source: Enrichr library MGI Mammalian Phenotype Level 4 2024
Set type: genes associated with a phenotype
Resource: http://www.informatics.jax.org/

Genes (14):
- Ap1m2 (adaptor protein complex AP-1, mu 2 subunit)
- B4galt1 (UDP-Gal:betaGlcNAc beta 1,4- galactosyltransferase, polypeptide 1)
- Bcl2 (B cell leukemia/lymphoma 2)
- Ca9 (carbonic anhydrase 9)
- Cftr (CF transmembrane conductance regulator)
- Cldn15 (claudin 15)
- Fgf9 (fibroblast growth factor 9)
- Foxl1 (forkhead box L1)
- Mcm2 (minichromosome maintenance complex component 2)
- Mex3a (mex3 RNA binding family member A)
- Myc (Myc proto-oncogene, bHLH transcription factor)
- Ptgs1 (prostaglandin-endoperoxide synthase 1)
- Slc6a4 (solute carrier family 6 (neurotransmitter transporter, serotonin), member 4)
- Stx2 (syntaxin 2)

Gene set: Abnormal Small Intestine Crypts Of Lieberkuhn Morphology MP:0004841
